sideroblastic anemia 5
Xenopus tropicalis, Alliance of Genome Resources disease annotations

A sideroblastic anemia that is characterized by abnormal iron accumulation in the mitochondria or erythroid cells that has material basis in compound heterozygous mutation in the HSCB gene on chromosome 22q12.

Identifier: DOID:0061007
Synonyms: SIDBA5
Parent terms: is a autosomal recessive disease; is a sideroblastic anemia
Evidence codes: IEA electronic annotation

Associated genes (1):
- hscb (HscB mitochondrial iron-sulfur cluster co-chaperone): implicated via orthology, IEA based on HSCB (Hsa)
